Relations of Homo sapiens TSPAN5 in curated interaction databases, through Pathway Commons

TSPAN5 interacts with ADAM10 (IntAct/BioGRID) [PMID 23091066, 26686862, 33961781]; ADAM17 (IntAct) [PMID 26686862]; ADGRE5 (IntAct) [PMID 26686862]; ADGRL2 (IntAct) [PMID 26686862]; AGPAT3 (IntAct/BioGRID) [PMID 26186194, 28514442, 33961781]; AGPAT4 (BioGRID) [PMID 26186194, 33961781]; ALCAM (IntAct) [PMID 26686862]; ALG11 (IntAct/BioGRID) [PMID 26186194, 28514442, 33961781]; ALG8 (IntAct/BioGRID) [PMID 26186194, 28514442]; ANKRD13A (BioGRID) [PMID 33961781]; APP (BioGRID) [PMID 21832049]; ATP1A1 (IntAct) [PMID 26686862]; ATP1B3 (IntAct) [PMID 26686862]; ATP2B3 (IntAct/BioGRID) [PMID 26186194, 28514442, 33961781]; B4GALT1 (IntAct/BioGRID) [PMID 26186194, 28514442, 33961781]; BCAM (IntAct) [PMID 26686862]; BRI3BP (BioGRID) [PMID 26186194, 33961781]; BSCL2 (IntAct/BioGRID) [PMID 26186194, 28514442, 33961781]; CD151 (IntAct) [PMID 26686862]; CD44 (IntAct) [PMID 26686862]; CD47 (IntAct/BioGRID) [PMID 26186194, 28514442, 33961781]; CD81 (IntAct) [PMID 26686862]; CD9 (IntAct) [PMID 26686862]; CELSR2 (BioGRID) [PMID 33961781]; CKAP4 (IntAct) [PMID 26686862].
TSPAN5 interacts with CREB3 (IntAct) [PMID 31515488]; CSPG4 (IntAct) [PMID 26686862]; CYB5R3 (BioGRID) [PMID 26186194]; DAGLB (IntAct/BioGRID) [PMID 26186194, 26686862, 28514442]; DDX39A (BioGRID) [PMID 32393512]; DNAJC19 (IntAct/BioGRID) [PMID 26186194, 28514442, 33961781]; EFNB1 (IntAct/BioGRID) [PMID 26186194, 28514442, 33961781]; EIF6 (HPRD) [PMID 16169070]; FAM210B (IntAct/BioGRID) [PMID 26186194, 28514442, 33961781]; GDPD1 (IntAct/BioGRID) [PMID 26186194, 28514442, 33961781]; GHDC (IntAct/BioGRID) [PMID 26186194, 28514442]; GLUD2 (BioGRID) [PMID 33961781]; GP1BB (IntAct/BioGRID) [PMID 26186194, 28514442, 33961781]; GPR89A (BioGRID) [PMID 26186194]; GPR89B (BioGRID) [PMID 26186194]; IGSF3 (IntAct) [PMID 26686862]; IGSF8 (IntAct) [PMID 26686862]; IMMP1L (IntAct/BioGRID) [PMID 26186194, 28514442, 33961781]; ITGA2 (IntAct) [PMID 26686862]; ITGA3 (IntAct) [PMID 26686862]; ITGA6 (IntAct) [PMID 26686862]; ITGB1 (IntAct) [PMID 26686862]; ITM2C (IntAct) [PMID 26686862]; KDSR (BioGRID) [PMID 33961781]; KEAP1 (BioGRID) [PMID 33961781].
TSPAN5 interacts with KLHL17 (BioGRID) [PMID 33961781]; KLHL2 (IntAct/BioGRID) [PMID 26186194, 28514442, 33961781]; LCLAT1 (IntAct/BioGRID) [PMID 26186194, 28514442, 33961781]; LDLR (IntAct) [PMID 26686862]; LEMD2 (BioGRID) [PMID 26186194]; MAGT1 (BioGRID) [PMID 33961781]; MCAM (IntAct) [PMID 26686862]; MRC2 (IntAct) [PMID 26686862]; MRM2 (IntAct/BioGRID) [PMID 26186194, 28514442, 33961781]; NAT14 (IntAct/BioGRID) [PMID 26186194, 28514442, 33961781]; NAT8L (IntAct/BioGRID) [PMID 26186194, 28514442, 33961781]; NDC1 (IntAct/BioGRID) [PMID 26186194, 28514442, 33961781]; NTSR1 (BioGRID) [PMID 33961781]; PACC1 (BioGRID) [PMID 26186194]; PDGFRB (IntAct) [PMID 26686862]; PIEZO1 (IntAct/BioGRID) [PMID 26186194, 28514442, 33961781]; PIGS (BioGRID) [PMID 33961781]; PRAF2 (IntAct/BioGRID) [PMID 26186194, 28514442]; PRXL2A (IntAct/BioGRID) [PMID 28514442, 33961781]; PSEN1 (BioGRID) [PMID 33961781]; PSEN2 (BioGRID) [PMID 26186194]; PTGFRN (IntAct) [PMID 26686862]; RDH11 (IntAct/BioGRID) [PMID 26186194, 28514442, 33961781]; RDH12 (IntAct/BioGRID) [PMID 26186194, 28514442, 33961781]; RDH14 (IntAct/BioGRID) [PMID 26186194, 28514442, 33961781].
TSPAN5 interacts with RER1 (BioGRID) [PMID 26186194]; RETREG3 (IntAct/BioGRID) [PMID 26186194, 28514442, 33961781]; RFT1 (BioGRID) [PMID 26186194]; SC5D (IntAct/BioGRID) [PMID 26186194, 28514442, 33961781]; SCAMP2 (BioGRID) [PMID 26186194]; SDK2 (IntAct) [PMID 26686862]; SEC11A (BioGRID) [PMID 33961781]; SEC62 (BioGRID) [PMID 26186194, 33961781]; SLC20A1 (BioGRID) [PMID 33961781]; SLC27A2 (BioGRID) [PMID 26186194]; SLC38A2 (IntAct/BioGRID) [PMID 28514442, 33961781]; SLC39A14 (IntAct) [PMID 26686862]; SLC3A2 (IntAct) [PMID 26686862]; SLC7A2 (IntAct/BioGRID) [PMID 26186194, 28514442, 33961781]; SNX19 (BioGRID) [PMID 33961781]; SNX25 (IntAct/BioGRID) [PMID 26186194, 28514442, 33961781]; SOAT1 (IntAct/BioGRID) [PMID 26186194, 28514442, 33961781]; SPCS1 (BioGRID) [PMID 26186194, 33961781]; SPCS2 (BioGRID) [PMID 26186194, 33961781]; STOM (IntAct) [PMID 26686862]; STX4 (IntAct) [PMID 26686862]; TENM2 (IntAct) [PMID 26686862]; TENM3 (IntAct) [PMID 26686862]; TFRC (IntAct) [PMID 26686862]; THAP11 (IntAct/BioGRID) [PMID 26186194, 28514442, 33961781].
TSPAN5 interacts with TMEM186 (IntAct/BioGRID) [PMID 26186194, 28514442, 33961781]; TMEM192 (BioGRID) [PMID 26186194]; TMEM248 (IntAct/BioGRID) [PMID 26186194, 28514442, 33961781]; TMEM43 (BioGRID) [PMID 26186194]; TMEM87A (IntAct/BioGRID) [PMID 26186194, 28514442, 33961781]; TMUB1 (BioGRID) [PMID 26186194]; TRIM25 (BioGRID) [PMID 29117863]; TSPAN14 (IntAct) [PMID 26686862]; TSPAN15 (IntAct/BioGRID) [PMID 26686862, 33961781]; TSPAN9 (IntAct) [PMID 26686862]; TVP23C (IntAct/BioGRID) [PMID 26186194, 28514442, 33961781]; UBAC2 (BioGRID) [PMID 33961781]; VKORC1L1 (BioGRID) [PMID 26186194, 33961781]; WDR41 (IntAct/BioGRID) [PMID 26186194, 28514442, 33961781]; ZDHHC21 (IntAct/BioGRID) [PMID 28514442]; ZDHHC6 (IntAct/BioGRID) [PMID 26186194, 28514442, 33961781]; ZDHHC9 (IntAct/BioGRID) [PMID 26186194, 28514442, 33961781].